# TUP1 (chromatin-silencing transcriptional regulator TUP1)

Organism: Saccharomyces cerevisiae
Source: TFLink, small-scale evidence

Targets (26):
- FLO1 (flocculin FLO1): array technology/partial DNA sequence identification by hybridization,chromatin immunoprecipitation assay,reverse transcription pcr [GTRD,Yeastract]; PMID 20385592, 18001350, 27924024, 24170807
- LYP1 (lysine permease): reverse transcription pcr [Yeastract]; PMID 26546823, 24170807
- FBP1 (fructose 1,6-bisphosphate 1-phosphatase): tag visualisation by enzyme assay [Yeastract]; PMID 24170807, 11563983
- SMP1 (Smp1p): array technology,array technology/partial DNA sequence identification by hybridization,chromatin immunoprecipitation array,northern blot [Yeastract]; PMID 24170807, 21552514, 20385592, 12509465
- CAT8 (DNA-binding transcription factor CAT8): tag visualisation by enzyme assay [Yeastract]; PMID 24170807, 11563983
- TIR2 (putative GPI-anchored mannoprotein): array technology/partial DNA sequence identification by hybridization,northern blot [Yeastract]; PMID 20385592, 11238402, 24170807
- HEM13 (coproporphyrinogen oxidase): array technology/partial DNA sequence identification by hybridization,northern blot [Yeastract]; PMID 20385592, 11238402, 24170807
- ANB1 (translation elongation factor eIF-5A): array technology/partial DNA sequence identification by hybridization,northern blot [Yeastract]; PMID 20385592, 11238402, 24170807
- BAP2 (branched-chain amino acid permease BAP2): array technology/partial DNA sequence identification by hybridization,reverse transcription pcr [Yeastract]; PMID 20385592, 26546823, 24170807
- GNP1 (glutamine permease GNP1): array technology/partial DNA sequence identification by hybridization,chromatin immunoprecipitation assay,reverse transcription pcr [GTRD,Yeastract]; PMID 27924024, 20385592, 26546823, 24170807
- MUP1 (Mup1p): array technology/partial DNA sequence identification by hybridization,reverse transcription pcr [Yeastract]; PMID 20385592, 26546823, 24170807
- BAP3 (amino acid transporter BAP3): reverse transcription pcr [Yeastract]; PMID 26546823, 24170807
- MIG1 (transcription factor MIG1): northern blot [Yeastract]; PMID 24170807, 11563983
- TIR1 (GPI-anchored mannoprotein): array technology/partial DNA sequence identification by hybridization,chromatin immunoprecipitation assay,northern blot [GTRD,Yeastract]; PMID 27924024, 20385592, 11238402, 24170807
- TIR3 (Tir3p): array technology/partial DNA sequence identification by hybridization,northern blot [Yeastract]; PMID 20385592, 11238402, 24170807
- PAU24 (seripauperin PAU24): array technology/partial DNA sequence identification by hybridization,northern blot [Yeastract]; PMID 20385592, 11238402, 24170807
- TAT1 (amino acid transporter TAT1): array technology/partial DNA sequence identification by hybridization,reverse transcription pcr [Yeastract]; PMID 20385592, 26546823, 24170807
- DIP5 (dicarboxylic amino acid permease): array technology/partial DNA sequence identification by hybridization,chromatin immunoprecipitation assay,reverse transcription pcr [GTRD,Yeastract]; PMID 27924024, 20385592, 26546823, 24170807
- TAT2 (aromatic amino acid transmembrane transporter TAT2): array technology/partial DNA sequence identification by hybridization,reverse transcription pcr [Yeastract]; PMID 20385592, 26546823, 24170807
- PRB1 (proteinase B): array technology,chromatin immunoprecipitation array,northern blot [Yeastract]; PMID 24170807, 21552514, 9045801, 12509465
- TIR4 (Tir4p): array technology/partial DNA sequence identification by hybridization,northern blot [Yeastract]; PMID 20385592, 11238402, 24170807
- SIP4 (Sip4p): tag visualisation by enzyme assay [Yeastract]; PMID 24170807, 11563983
- PAU23 (seripauperin PAU23): array technology/partial DNA sequence identification by hybridization,northern blot [Yeastract]; PMID 20385592, 11238402, 24170807
- DAN1 (Dan1p): array technology/partial DNA sequence identification by hybridization,northern blot [Yeastract]; PMID 20385592, 11238402, 24170807
- FLO11 (Flo11p): array technology/partial DNA sequence identification by hybridization,northern blot,reverse transcription pcr [Yeastract]; PMID 18202364, 20385592, 18001350, 24170807
- DAN4 (Dan4p): array technology/partial DNA sequence identification by hybridization,northern blot [Yeastract]; PMID 20385592, 11238402, 24170807
